Catalepsy
Homo sapiens, DisGeNET, all sources

UMLS: C0007370
Class: Mental or Behavioral Dysfunction

Score 0.3 or more (15):
- TH (tyrosine hydroxylase)
- DRD2 (dopamine receptor D2)
- PRL (prolactin)
- ADORA1 (adenosine A1 receptor)
- AGT (angiotensinogen)
- CALCA (calcitonin related polypeptide alpha)
- CCK (cholecystokinin)
- CNR1 (cannabinoid receptor 1)
- DRD1 (dopamine receptor D1)
- FYN (FYN proto-oncogene, Src family tyrosine kinase)
- GCG (glucagon)
- NTS (neurotensin)
- POMC (proopiomelanocortin)
- TRH (thyrotropin releasing hormone)
- PPP1R1B (protein phosphatase 1 regulatory inhibitor subunit 1B)

Score 0.1 to 0.3 (2):
- COMT (catechol-O-methyltransferase)
- HTR1A (5-hydroxytryptamine receptor 1A)

Score below 0.1, mostly text-mined (25):
- WAS (WASP actin nucleation promoting factor)
- CYP2D6 (cytochrome P450 family 2 subfamily D member 6 (gene/pseudogene))
- GFAP (glial fibrillary acidic protein)
- STS (steroid sulfatase)
- BDNF (brain derived neurotrophic factor)
- COX8A (cytochrome c oxidase subunit 8A)
- CPOX (coproporphyrinogen oxidase)
- CSF3 (colony stimulating factor 3)
- CYP2D7 (cytochrome P450 family 2 subfamily D member 7 (gene/pseudogene))
- FABP3 (fatty acid binding protein 3)
- GPR37 (G protein-coupled receptor 37)
- GRM4 (glutamate metabotropic receptor 4)
- KTN1 (kinectin 1)
- NF2 (NF2, moesin-ezrin-radixin like (MERLIN) tumor suppressor)
- RPS19 (ribosomal protein S19)
- SOD1 (superoxide dismutase 1)
- TST (thiosulfate sulfurtransferase)
- BFSP2 (beaded filament structural protein 2)
- COX5A (cytochrome c oxidase subunit 5A)
- FST (follistatin)
- PDE10A (phosphodiesterase 10A)
- DISC1 (DISC1 scaffold protein)
- TPH2 (tryptophan hydroxylase 2)
- TAAR1 (trace amine associated receptor 1)
- SLC17A8 (solute carrier family 17 member 8)
